microRNA set: RP11-271K21.11
Species: Homo sapiens
Database: miEAA, NPInter mature

microRNAs (2):
- hsa-miR-485-3p
- hsa-miR-6884-5p
